Gene set: Mitochondrial myopathy and sideroblastic anemia ORPHA:2598
Species: Homo sapiens
Database: Enrichr library Orphanet Augmented 2021
Set type: genes associated with a disease
Resource: http://www.orphadata.org/

Genes (102):
ADSL AUNIP AURKB BCL2L12 BRIX1 BYSL C19orf48P C1QBP CCDC137 CCDC86 CCT5 CDCA4 CDT1 CENPH CTPS1 DDX31 DHX37 DKC1 DPH2 DTYMK EIF3B EXOSC2 EXOSC5 FASTKD4 FEN1
GEMIN4 GINS2 GINS4 GRWD1 GTPBP4 HASPIN HAUS8 IMP4 LRR1 LYAR MCM5 METTL1 MIS18A MRM3 MRPL11 MRPS12 MRTO4 MTFP1 MTFR2 NAT10 NIP7 NLE1 NOB1 NOP14 NOP16
NOP2 NOP56 NPM3 NR2C2AP NSUN2 NUP37 ORC1 PA2G4 PDCD2L PGAM5 PIGW PINX1 PMPCA PNO1 POLA2 POLR1B POLR1C POLR3K POP1 PPAN PPIH PRPF4 PUS1 RAD51 RAN
RANBP1 RCC1 RFC4 RFWD3 RNASEH2A RPUSD2 RRP1 RRP9 RRS1 RUVBL1 SAAL1 SLC25A19 TCOF1 TIMM8A TIPIN TOE1 TOMM40 TONSL TRAIP TWNK UMPS URB2 UTP14A WDR4 WDR77
YARS2 YDJC
